GOBP_CELL_CELL_JUNCTION_ASSEMBLY
Mus musculus, MSigDB 2026.2.Mm, GO biological process

cell-cell junction assembly

Exact source: GO:0007043

Members (143):
Abi2, Ace, Ace2, Actb, Actg1, Actn4, Acvrl1, Afdn, Agt, Aplnr, Arl2, Cav1, Cd9, Cdh1, Cdh10, Cdh11, Cdh12, Cdh13, Cdh15, Cdh17, Cdh18, Cdh19, Cdh2, Cdh20, Cdh22,
Cdh24, Cdh26, Cdh3, Cdh4, Cdh5, Cdh6, Cdh7, Cdh8, Cdh9, Cdhr18, Cgn, Cldn1, Cldn11, Cldn18, Cldn19, Cldn3, Cldn5, Cldn6, Cldn9, Clmp, Cntnap1, Cntnap2, Ctnna1, Ctnnb1, Dlg1,
Dlg5, Dsg2, Dsg3, Ect2, Epb41l3, Epha2, Ephb2, Esam, F11r, Fbf1, Fer, Fkrp, Flcn, Flot1, Frmpd2, Fscn1, Fzd5, Gdf2, Gja1, Gja5, Gjb2, Gjb6, Gjc1, Gjd3, Gnpat,
Gpbar1, Grhl2, Hdac7, Hipk1, Hopx, Ikbkb, Il17a, Il1b, Ildr1, Irx3, Itgb1, Jam3, Jup, Lsr, Marveld2, Marveld3, Micall2, Mpdz, Mpp7, Myo1c, Nedd4l, Nfasc, Nphp1, Nphp4, Nphs1,
Nr1h4, Ocel1, Ocln, Pak2, Pard3, Patj, Pdcd6ip, Pecam1, Pkn2, Pkp1, Pkp2, Pkp3, Pkp4, Pmp22, Pof1b, Prkaca, Prkca, Prkch, Ptpro, Rab13, Rac1, Ramp2, Rhoa, Rhoc, Rock1,
Rock2, Rps6, Slc32a1, Slc39a9, Smad7, Snai1, Snai2, Srf, Tbcd, Tbx5, Tjp1, Tnf, Trpv4, Ugt8a, Vcl, Wdr1, Wnt11, Zfp703
